Compound: RO0319377-000
Species: Homo sapiens
Database: Probes & Drugs

Targets (9):
- GSK3A (glycogen synthase kinase 3 alpha): inhibitor; biochemical pActivity 6.37
- GSK3B (glycogen synthase kinase 3 beta): inhibitor; biochemical pActivity 6.59
- MAPKAPK2 (MAPK activated protein kinase 2): inhibitor; biochemical pActivity 5.74
- MDN1 (midasin AAA ATPase 1): inhibitor; biochemical pActivity 5.83
- MYLK3 (myosin light chain kinase 3): inhibitor; biochemical pActivity 5.79
- NQO2 (N-ribosyldihydronicotinamide:quinone dehydrogenase 2): inhibitor; biochemical pActivity 5.81
- PRKCA (protein kinase C alpha): biochemical pActivity 5.98
- SMC4 (structural maintenance of chromosomes 4): inhibitor; biochemical pActivity 5.67
- TBK1 (TANK binding kinase 1): biochemical pActivity 5.75
